Organism: Homo sapiens
Source: Enrichr library lncHUB lncRNA Co-Expression
Set type: genes whose expression correlates most with the named gene across public RNA-seq samples
Resource: https://amp.pharm.mssm.edu/lnchub/

Genes (100):
ACOX1 ACP5 AGBL5 ASIC5 BRAF C20orf204 CACUL1 CALHM2 CCSER1 CD200R1L CMTM7 COL13A1 COL6A1 COL6A2 CTXN1 DEFB126 DOK5 DRD4 E2F5 EMX2 EVA1B FAM47A FBXW12 FGF17 FGF18
FSCB GABRR1 GJA9 GPC3 GPR39 GZMA HIKESHI HOXD3 HOXD4 HSF1 HYAL4 IBSP IER5L IMPG2 IQCM JDP2 KCNK15 KERA KIAA1328 KLHL14 LEMD1 LHFPL1 LIMD1 LRRTM1 LYPD1
LYPD6B MBNL3 MCMDC2 MEIS1 MFAP2 MFAP5 MMP13 MMP9 NBDY OCSTAMP OST4 P3H1 PAN2 PDE1B PKD1L1 PLPPR4 PNOC PPARG PRR7 PRRX2 PRSS21 RCN3 RPS10 RPS20 RPS27A
SCX SERPINH1 SGPL1 SLC15A5 SMAD5 SOX12 SPAM1 TAMM41 TATDN1 TEX47 THBS4 TMEM218 TMEM39B TNMD TPGS2 UBE2E2 UBL4B UBTD1 WT1 ZNF467 ZNF503 ZNF66 ZNF726 ZNF91 ZNF98

Gene set: LINC02839
